# SREBF and miR33 in cholesterol and lipid homeostasis(Homo sapiens)

Organism: Homo sapiens
Source: Harmonizome dataset WikiPathways Pathways
Set type: pathway

Genes (18):
HMGCS1 SIRT1 ABCA1 SREBF2 MED15 MTOR PPARGC1A PRKAA1 NR1H3 HMGCR SIRT6 LDLR MIR33B PPARA MIR33A SCD SREBF1 FASN

Link: http://www.wikipathways.org/instance/WP2011_r75253
